Organism: Mus musculus
Source: Enrichr library MGI Mammalian Phenotype 2017
Set type: genes associated with a phenotype

Genes (25):
Spp1, S100a9, Cd14, Cxcl5, Vtcn1, Sdc1, Ccr1, Gucy2c, Tap1, Casp12, Tlr2, Adgre5, Nfkbib, Apcs, Il15, Ctsg, Tnfsf10, Rag2, Mycl, Pglyrp2, Cxcr2, Cyld, Terf2ip, Cd47, Ptpn6

Gene set: MP:0009789 decreased susceptibility to bacterial infection induced morbidity/mortality
